DNDI1417413
Homo sapiens, DGIdb

Targets (7):
- TP53 (tumor protein p53): DTC
- CYP1A2 (cytochrome P450 family 1 subfamily A member 2): DTC
- CYP2C19 (cytochrome P450 family 2 subfamily C member 19): DTC
- ATXN2 (ataxin 2): DTC
- NPSR1 (neuropeptide S receptor 1): DTC
- MITF (melanocyte inducing transcription factor): DTC
- IDH1 (isocitrate dehydrogenase (NADP(+)) 1): DTC
